microRNA set: positive regulation of activin receptor signaling pathway
Species: Homo sapiens
Database: miEAA, miRPathDB GO Biological process mature

microRNAs (9):
hsa-let-7f-1-3p hsa-miR-98-3p hsa-miR-381-3p hsa-miR-300 hsa-let-7b-3p hsa-let-7a-3p hsa-miR-4666a-3p hsa-miR-182-5p hsa-miR-203a-3p
